Organism: Homo sapiens
Source: Probes & Drugs

Targets (9):
- AMPC: biochemical pActivity 5.25
- FFP: biochemical pActivity 4.4
- HTT (huntingtin): biochemical pActivity 4.7
- L3MBTL1 (L3MBTL histone methyl-lysine binding protein 1): biochemical pActivity 5.45
- LMNA (lamin A/C): biochemical pActivity 4.9
- MAPT (microtubule associated protein tau): biochemical pActivity 4.35
- PPP1CA (protein phosphatase 1 catalytic subunit alpha): biochemical pActivity 5.06
- RORC (RAR related orphan receptor C): biochemical pActivity 5.22
- SKA: biochemical pActivity 5.3

Compound: Hepcidin antagonist-1
